# norepinephrine uptake

Organism: Canis lupus familiaris
Source: Gene Ontology annotations
Aspect: biological process
Evidence codes: IEA electronic annotation

The directed movement of norepinephrine into a cell, typically presynaptic neurons or glial cells. Norepinephrine (3,4-dihydroxyphenyl-2-aminoethanol) is a hormone secreted by the adrenal medulla and a neurotransmitter in the sympathetic peripheral nervous system and in some tracts of the CNS. It is also the biosynthetic precursor of epinephrine.

Genes annotated directly: involved in, IEA (5):
- SLC22A3 (solute carrier family 22 member 3)
- SLC6A2 (solute carrier family 6 member 2)
- SLC22A2 (solute carrier family 22 member 2)
- SLC22A1 (solute carrier family 22 member 1)
- SLC29A4 (solute carrier family 29 member 4)

Identifier: GO:0051620
Synonyms: levarterenol reuptake; levarterenol uptake; noradrenaline reuptake; noradrenaline uptake; norepinephrine import; norepinephrine reuptake
Parent terms: is a catecholamine uptake
